Organism: Rattus norvegicus
Source: Rat Genome Database disease ontology annotations
Evidence codes: ISO sequence orthology

Genes annotated directly (17):
- Abo (ABO, alpha 1-3-N-acetylgalactosaminyltransferase and alpha 1-3-galactosyltransferase): susceptibility, ISO PMID:18003641
- Adamts13 (ADAM metallopeptidase with thrombospondin type 1 motif, 13): ISO PMID:20062916
- Bsg (basigin): ISO from CTD PMID:22080952
- Cast (calpastatin): ISO PMID:17359359
- Ccl4 (C-C motif chemokine ligand 4): ISO PMID:15972509
- Clec11a (C-type lectin domain containing 11A): ISO from CTD PMID:19884328
- Cyp2c6 (cytochrome P450, family 2, subfamily C, polypeptide 6): treatment, ISO PMID:10471063
- Fas (Fas cell surface death receptor): ISO from CTD PMID:21625619
- Fcgr2a (Fc gamma receptor 2A): severity, ISO PMID:18194515
- G6pd (glucose-6-phosphate dehydrogenase): severity, ISO PMID:24943486
- Gstp1 (glutathione S-transferase pi 1): severity, ISO PMID:19635899
- Hbb-b1 (hemoglobin, beta adult major chain): ISO from CTD PMID:20305663
- Hp (haptoglobin): severity, ISO PMID:24478401
- Il13 (interleukin 13): ISO PMID:21985368
- Mbl2 (mannose binding lectin 2): susceptibility, ISO PMID:18396436
- RT1-Bb (RT1 class II, locus Bb): susceptibility, ISO PMID:11076705
- Tnf (tumor necrosis factor): severity, ISO PMID:1984482

Further genes annotated to more specific terms (2):
Il10 Mir146a

Disease: Plasmodium falciparum malaria
A malaria described as a severe form of the disease caused by a parasite Plasmodium falciparum, which is marked by irrregular recurrence of paroxysms and prolonged or continuous fever.
Identifier: DOID:14067
Synonyms: falciparum malaria; malaria fever, subtertian; malignant tertian fever
Parent terms: is a malaria
Child terms with annotated genes: Pregnancy-associated Malaria (2)
